Organism: Homo sapiens
Source: Harmonizome dataset DisGeNET Gene-Disease Associations
Set type: disease
Association: gene-disease associations curated from genetic association studies
Measurement: genetic association by data aggregation from genome-wide association and other genetic association studies

Genes (10):
COL6A3, ANO5, COL12A1, MYH7, COL6A1, TOR1AIP1, MYOT, COL6A2, SGCG, LAMA2

Gene list: Increased Endomysial Connective Tissue
Link: https://www.disgenet.org/browser/0/1/0/C4022161
